Organism: Homo sapiens
Source: Harmonizome dataset Pathway Commons Protein-Protein Interactions
Set type: interacting protein
Association: protein-protein associations from low-throughput or high-throughput protein-protein interaction data
Measurement: association by data aggregation

Genes (11):
- MAX (MYC associated transcriptional regulator X)
- MARCHF9 (membrane associated ring-CH-type finger 9)
- KLRK1 (killer cell lectin like receptor K1)
- E2F1 (E2F transcription factor 1)
- KLRC4 (killer cell lectin like receptor C4)
- HCST (hematopoietic cell signal transducer)
- RAET1G (retinoic acid early transcript 1G)
- UBC (ubiquitin C)
- TAF1 (TATA-box binding protein associated factor 1)
- MARCHF4 (membrane associated ring-CH-type finger 4)
- MYC (MYC proto-oncogene, bHLH transcription factor)

Gene list: ULBP1
UL16 binding protein 1.  (NCBI Entrez Gene Database, 80329)
Link: http://www.ncbi.nlm.nih.gov/gene/80329
